MTERFD2
Homo sapiens, miEAA, NPInter precursor

microRNAs (7):
hsa-mir-148a, hsa-mir-148b, hsa-mir-150, hsa-mir-216b, hsa-mir-222, hsa-mir-24-1, hsa-mir-448
